# cyclic-nucleotide phosphodiesterase activity

Organism: Nakaseomyces glabratus CBS 138
Source: Gene Ontology annotations
Aspect: molecular function
Evidence codes: IEA electronic annotation

Catalysis of the reaction: a nucleoside cyclic phosphate + H2O = a nucleoside phosphate.

Genes annotated directly (1):
- CAGL0F08173g: enables, IEA

Further genes annotated to more specific terms (2):
PDE2 CAGL0H07667g

Identifier: GO:0004112
Parent terms: is a phosphoric diester hydrolase activity
Child terms with annotated genes: 3',5'-cyclic-nucleotide phosphodiesterase activity (2)
